Organism: Homo sapiens
Source: Harmonizome dataset GAD Gene-Disease Associations
Set type: disease
Association: gene-disease associations curated from genetic association studies
Measurement: genetic association by data aggregation from genome-wide association and other genetic association studies

Genes (2):
- CD209 (CD209 molecule)
- SERPINE1 (serpin family E member 1)

Set: dengue disease
A viral infectious disease that results_in infection, has_material_basis_in Dengue virus [NCBITaxon:12637] with four serotypes (Dengue virus 1, 2, 3 and 4), which are transmitted_by Aedes mosquito bite. The infection has_symptom fever, has_symptom severe headache, has_symptom severe pain behind the eyes, has_symptom joint pain, has_symptom muscle and bone pain, has_symptom rash, and has_symptom mild bleeding. (Human Disease Ontology, DOID_12205)
